X-linked epilepsy-learning disabilities-behavior disorders syndrome ORPHA:85294
Homo sapiens, Enrichr library Orphanet Augmented 2021

Set type: genes associated with a disease
Resource: http://www.orphadata.org/

Genes (101):
- FAIM2 (Fas apoptotic inhibitory molecule 2)
- ACTL6B (actin like 6B)
- ZDHHC22 (zDHHC palmitoyltransferase 22)
- GRIK5 (glutamate ionotropic receptor kainate type subunit 5)
- PHF24 (PHD finger protein 24)
- GABRG2 (gamma-aminobutyric acid type A receptor subunit gamma2)
- TCEAL2 (transcription elongation factor A like 2)
- SPTBN4 (spectrin beta, non-erythrocytic 4)
- STMN2 (stathmin 2)
- ELAVL4 (ELAV like RNA binding protein 4)
- NSG2 (neuronal vesicle trafficking associated 2)
- DLGAP3 (DLG associated protein 3)
- CELF3 (CUGBP Elav-like family member 3)
- ELAVL3 (ELAV like RNA binding protein 3)
- CLIP3 (CAP-Gly domain containing linker protein 3)
- NXPH1 (neurexophilin 1)
- SULT4A1 (sulfotransferase family 4A member 1)
- SNAP91 (synaptosome associated protein 91)
- SNCB (synuclein beta)
- TMEM151B (transmembrane protein 151B)
- VSTM2B (V-set and transmembrane domain containing 2B)
- TAGLN3 (transgelin 3)
- HAPLN4 (hyaluronan and proteoglycan link protein 4)
- TMEM179 (transmembrane protein 179)
- ATP6V1G2 (ATPase H+ transporting V1 subunit G2)
- SNAP25 (synaptosome associated protein 25)
- HTR5A (5-hydroxytryptamine receptor 5A)
- DLG4 (discs large MAGUK scaffold protein 4)
- KCNC1 (potassium voltage-gated channel subfamily C member 1)
- FAM163B (family with sequence similarity 163 member B)
- PTPRN (protein tyrosine phosphatase receptor type N)
- BRINP1 (BMP/retinoic acid inducible neural specific 1)
- ATP1B2 (ATPase Na+/K+ transporting subunit beta 2)
- PSD2 (pleckstrin and Sec7 domain containing 2)
- TCEAL6 (transcription elongation factor A like 6)
- MMD2 (monocyte to macrophage differentiation associated 2)
- NCAN (neurocan)
- TTBK1 (tau tubulin kinase 1)
- SYP (synaptophysin)
- SCRT1 (scratch family transcriptional repressor 1)
- GNG3 (G protein subunit gamma 3)
- SLC8A2 (solute carrier family 8 member A2)
- SLC32A1 (solute carrier family 32 member 1)
- SEZ6L (seizure related 6 homolog like)
- CDH22 (cadherin 22)
- SLITRK1 (SLIT and NTRK like family member 1)
- JPH4 (junctophilin 4)
- NEFM (neurofilament medium chain)
- NRXN2 (neurexin 2)
- LRRTM1 (leucine rich repeat transmembrane neuronal 1)
- PIANP (PILR alpha associated neural protein)
- KIF5A (kinesin family member 5A)
- C11orf87 (chromosome 11 open reading frame 87)
- LRRC4B (leucine rich repeat containing 4B)
- CACNA1B (calcium voltage-gated channel subunit alpha1 B)
- ASIC2 (acid sensing ion channel subunit 2)
- KCNJ9 (potassium inwardly rectifying channel subfamily J member 9)
- SHISA7 (shisa family member 7)
- HRH3 (histamine receptor H3)
- CHD5 (chromodomain helicase DNA binding protein 5)
- NYAP1 (neuronal tyrosine phosphorylated phosphoinositide-3-kinase adaptor 1)
- OLFM3 (olfactomedin 3)
- SYT4 (synaptotagmin 4)
- CACNG7 (calcium voltage-gated channel auxiliary subunit gamma 7)
- STX1B (syntaxin 1B)
- RBFOX1 (RNA binding fox-1 homolog 1)
- GDAP1L1 (ganglioside induced differentiation associated protein 1 like 1)
- DUSP26 (dual specificity phosphatase 26)
- SYN2 (synapsin II)
- RAB3A (RAB3A, member RAS oncogene family)
- NACAD (NAC alpha domain containing)
- CA10 (carbonic anhydrase 10 (inactive))
- GRIA2 (glutamate ionotropic receptor AMPA type subunit 2)
- TMEM59L (transmembrane protein 59 like)
- CALY (calcyon neuron specific vesicular protein)
- KCNQ2 (potassium voltage-gated channel subfamily Q member 2)
- PSD (pleckstrin and Sec7 domain containing)
- OPCML (opioid binding protein/cell adhesion molecule like)
- CLVS2 (clavesin 2)
- CPLX2 (complexin 2)
- SYN1 (synapsin I)
- FBLL1 (fibrillarin like rRNA 2'-O-methyltransferase 1)
- ST8SIA3 (ST8 alpha-N-acetyl-neuraminide alpha-2,8-sialyltransferase 3)
- CDK5R2 (cyclin dependent kinase 5 regulatory subunit 2)
- UNC13A (unc-13 homolog A)
- LY6H (lymphocyte antigen 6 family member H)
- BSN (bassoon presynaptic cytomatrix protein)
- INA (internexin neuronal intermediate filament protein alpha)
- CAMKV (CaM kinase like vesicle associated)
- GAP43 (growth associated protein 43)
- ATP2B3 (ATPase plasma membrane Ca2+ transporting 3)
- XKR7 (XK related 7)
- APLP1 (amyloid beta precursor like protein 1)
- BRSK1 (BR serine/threonine kinase 1)
- KIF1A (kinesin family member 1A)
- ATP1A3 (ATPase Na+/K+ transporting subunit alpha 3)
- TCEAL5 (transcription elongation factor A like 5)
- ASTN1 (astrotactin 1)
- TMEM151A (transmembrane protein 151A)
- ADGRA1 (adhesion G protein-coupled receptor A1)
- HPCA (hippocalcin)
